# Alagille syndrome due to a NOTCH2 point mutation ORPHA:261629

Organism: Homo sapiens
Source: Enrichr library Orphanet Augmented 2021
Set type: genes associated with a disease
Resource: http://www.orphadata.org/

Genes (101):
ABCA1 ADAM17 AFF4 AHNAK AHR AKAP13 ANKFY1 ARHGAP31 ATP10D ATP2B4 CD44 CEP295NL CHSY1 CKAP4 COL8A2 CPD CRIM1 CRYBG3 CYP1B1 DENND5A DNAJC13 DOCK5 EMP1 EPG5 EXT1
FAM20C FBN2 FLNA FNDC3B FOSL2 FYCO1 GNS H6PD HEG1 HIF1A IGF2R IL13RA1 IQGAP1 ITGA5 ITPRIPL2 LATS2 LPP LRP1 LTBP2 MED13L MYH9 MYOF NBPF10 NBPF14 NBPF19
NBPF25P NBPF26 NBPF2P NBPF9 NHS NIBAN2 NOTCH1 NOTCH2 NOTCH2NLA OGFRL1 PARP4 PCNX1 PDGFC PKD2 PLEC PTPRJ PYGL RBMS1 RNF213 RUNX2 SBF2 SEMA3C SETD7 SGMS2 SLC49A4
SLFN5 SMCR8 SNX18 SP1 SVIL TANC2 TBC1D2B TBC1D9 TEP1 TGFBI TGFBR2 THBS1 TIMP2 TLN1 TMEM43 TNFRSF1A TNKS2 TNS3 TRIO TRPS1 UTRN WDFY3 WLS ZFYVE26 ZNF469
ZSWIM6
